# NFIB

Organism: Homo sapiens
Source: Harmonizome dataset JASPAR Predicted Human Transcription Factor Targets 2025
Set type: transcription factor
Association: target gene-transcription factor associations predicted using known transcription factor binding site motifs
Measurement: association by computational motif search

nuclear factor I/B.  (NCBI Entrez Gene Database, 4781)

Genes (2500):
PRR20E, H3C7, LGALS7B, NPIPA8, PHGDH, CIMAP1A, ZDHHC11, OPN1MW3, SPNS1, GNAT2, H4C15, RGS9BP, PPAN-P2RY11, SLC39A13-AS1, TMEM87B, AURKAIP1, SLC48A1, KRTAP10-6, CLCF1, ITM2C, ZDHHC18, SPAG8, ASMT, SPON2, SUV39H1,
ERLN, ZG16B, USP48, ZNF296, SEBOX, NECTIN4, CRIP2, DUSP3, DGCR6L, ECHS1, ASMTL, FSCN2, SMKR1, C1QTNF1, AQP12A, PVALEF, TOR1A, KRTAP10-1, LCN10, BHLHA9, CERS1, SPANXA2, TUSC1, MLXIPL, NPIPA6,
MYBPC3, F8A3, PCDHGA5, PABPN1L, VPS36, CLIC3, LRP5, BRME1, GRID1, ADAM17, ANKRD30A, BTC, TUBB2A, FAM236C, RTP3, SEC14L2, VILL, UBE2L3, SLC38A1, LEFTY2, CDH15, TSPO2, TELO2, FZR1, ARNT2,
NPY4R2, CREG2, TSPO, CDHR4, CYP4F11, TECPR1, PIGU, ALDH3B2, ZNF395, STOM, FKBPL, KCTD11, BOK, DESI2, CIMIP7, SOAT1, CHAMP1, RASAL1, CNOT6, CEP170B, FAAP20, SLC17A9, SLC25A29, GTF3A, PKD1,
SFTPB, PLCXD1, TPGS1, TEDC1, PTRH1, MMP28, RORC, ZKSCAN2, CCDC197, TET3, ATG5, ACKR4, TMEM95, EPX, DOK3, UBL4A, RXFP4, STX2, WNT7B, MUC2, SMIM44, ARHGAP45, TNNI2, FEM1C, LGI2,
PLXNB3, GREP1, CHFR, DGKG, NOC4L, KCNJ18, NMT1, CEP250, HSH2D, CCM2, CIMAP1D, TCF23, NOSIP, FA2H, DRC4, MOGAT1, GALE, GCC1, ZFR2, P2RY8, CYP4F12, USP32, RORA, TRABD, LCAT,
HNF1A, MRGPRE, SMOX, LRRC47, ADAM12, CIMAP2, TBC1D9, NUDT8, PDZK1IP1, ABCB10, SPAAR, GAS1, SFXN2, SARM1, SLC30A7, INS-IGF2, INS, EMG1, DHH, ANKMY1, DNASE1L2, FMNL3, CLDN19, ITGA11, SLC39A4,
SLC6A4, ATOH8, MZB1, MYO3A, PLD6, NIPA1, MED15, MYMK, CD22, TOM1L2, TUBB4B, SLC4A1, EPS8L1, EEF2KMT, DEPDC7, TRIB3, GMFB, SLC51B, NTN3, GPNMB, MUC5B, DMAP1, RERE, SLC25A24, RPLP2,
SH2D5, TMBIM1, FRMPD3, CABLES2, LRRC52, SULT1A1, BIN2, GLP2R, HOXD10, WDR13, SLC33A1, LHX3, RHBG, NDUFB10, RIC8A, HROB, ASB16, GSG1L2, SLC25A42, KCNH8, PDK3, SPINT4, TMPRSS4, NALCN, CD8B,
METTL21A, KCTD5, NEUROG3, PDE4C, FAM120AOS, CER1, CCDC160, CLASRP, ADAMTSL3, SHISA9, MAB21L4, ARHGAP22, CTRB2, STKLD1, LGALS12, TFF2, LIMA1, PDXP, VWA1, CORO7-PAM16, EDN2, NEMP2, DOK7, MRPS2, TUBB3,
LDAH, INSM1, SOCS3, CYP17A1, ANKRD65, PIGZ, CYFIP2, UBXN2A, CHST3, SLC25A2, RNASEH2A, APOA4, TBC1D10B, ACO2, MATR3, GAPDH, ARL3, EXOSC4, CLCNKB, TARP, TSPAN15, TRRAP, OTUB1, FIBCD1, EDF1,
NUDT19, CABP1, FTCD, SLPI, ZNF605, NKX2-4, KRTAP10-11, TNFRSF18, ZNF736, PTX4, NR4A1AS, COL4A4, HRH3, UCMA, RFNG, CEL, PXMP2, MPC1, FBXW7, FAM163B, TYSND1, PLEKHG4, DIDO1, RHBDL1, GDF5,
PTGDS, NAPSA, ZNF197, RHCG, SEC61A2, TMEM18, CSRP1, CFH, FBXL16, CHSY3, HEMK1, ITIH1, FAM187B, CHCHD10, CCDC88C, TSPAN1, OBP2B, FFAR2, CPA1, YAE1, LILRA6, ALPP, DBNDD1, RAPSN, SRGAP2B,
OSGIN1, XKR5, ANO9, SCNN1B, LONRF1, S100A9, MAGEC2, CAPN15, NDUFS5, HSPB7, ANKRD63, RECQL4, TINAGL1, ADCY8, SLC18A3, LTB4R, CIDEB, ZNF160, PITPNM1, SLC6A19, STXBP1, FNBP4, MYL11, NRIP2, DNAJC17,
TCIRG1, CDIN1, SPMIP1, H2AC19, GLS2, VTN, NCAPG, BCL11B, PHB2, GALP, MGAT5B, VSIG8, TRIM47, TRIM27, AP1S2, DDTL, SHISA2, KCTD13, CYTH1, VAV2, DISP3, ZNF697, FAM25G, UQCC3, PRSS12,
KIAA1328, MCM7, AGAP1, NAXD, DCP1A, PARD6G, TRABD2B, JMJD1C, MFSD6L, B3GNT9, IFNAR2-IL10RB, HECTD1, ADIPOR1, CD79A, PPP1R12C, TPGS2, BACH2, SLC25A23, CREB3L4, CDC42, PRSS21, SCGB1C2, PHYHD1, RHOT2, CCL24,
PRAMEF26, PRSS58, FAM86B2, CXCR6, GJC2, SLC1A7, ZNF331, FAM107A, GPR35, COPS3, WNK2, LRRC49, NCF4, HPDL, IFNL1, MUC12, ST3GAL4, LGALS3BP, ARPIN-AP3S2, DHRS7C, IGSF10, KLK2, OR4D9, CALCOCO2, PPP1R35,
SPDEF, PSAT1, PDCD1, SAMD10, RIN1, KCNG4, COQ8B, KLC3, CNN3, BCAM, SFTPA1, RABEPK, OR10H1, PCDH10, DNAJB1, AIFM2, BBS1, ACTG1, DNAH1, HERC5, GPR32, TMEM278, IL3RA, PRSS56, AMPD2,
THBD, PLCXD3, SLC24A4, IP6K2, MRPS17, SRPK3, INCA1, TNNT3, NT5C1B-RDH14, ARHGEF19, MAP4K2, ERN2, DNPEP, SYNE4, PSME2, GUCA2A, ARF1, MIURF, STAC3, PPP1R3B, SCML1, SDK2, LRRN2, ALOX15, MAP3K21,
GOLGA8B, THEM5, CNRIP1, GDPD3, ATP8B3, SLC6A2, SOAT2, PIGQ, NHLRC4, SUV39H2, FES, KLB, AREG, DYNC1H1, CDC25A, PKM, RRP1B, BEAN1, DEFB105B, GPD1L, CFAP157, RRAGD, EXOC3, THG1L, COL16A1,
EZHIP, ALKBH5, DMKN, EFS, SKOR2, ZNF320, PGLYRP1, FOXE3, SLC7A8, FBXO15, MSGN1, PKNOX2, GPRIN2, PITX3, PRPF19, MRPS6, ARPC4-TTLL3, MORN1, SPINT2, ERC2, TCAP, MPHOSPH9, BET1L, IFT46, EPPK1,
NBEAL2, SYT6, VPREB1, ACTRT3, TMEM25, ELF3, NIPSNAP1, ARHGEF16, PEX6, TNFAIP2, TTC12, PRPF38B, MYL5, KNDC1, RPSA2, TMEM14A, AEBP2, P2RY4, PDZD4, HAUS7, OXER1, DMPK, NPIPA2, SCAF1, ATG9B,
ARCN1, PLPP7, SPARCL1, GPER1, SPDYE8, FAM9A, LYSET, DHX34, OXLD1, CHST5, GSKIP, CENPN, SCAMP4, RNASE7, MGST2, CARD9, GNG3, IL9R, KRTAP5-11, DDX51, ICOSLG, ALDH3B1, HSD17B7, ASPRV1, ACSS1,
RBBP8NL, TTLL11, H3Y2, CCDC74B, NR4A2, DDO, EEF1E1, PRCD, EFEMP2, UQCRHL, ZNF324B, PTPN20, PADI6, MYO7B, CCDC90B, CD99, TAC4, RASSF7, PPP1R26, ACSBG2, PPP1CA, SPIB, DCAF12L1, USHBP1, SUSD3,
ERICH4, RIPOR3, LYL1, ZFAND5, VKORC1, AK7, MLYCD, PDE8B, FCGR2B, DUS2, SPATC1, PLXNB1, NIBAN2, RASSF3, AP5S1, CSTF2T, EEF1AKMT4-ECE2, DPPA5, ELANE, S100A7, MTLN, NPTXR, CCDC194, BCL2L2, FUT3,
RHBDF1, RTL6, FGF6, SH3BP1, CDPF1, RBIS, FBLIM1, BCAP29, HENMT1, HDAC4, MTHFD1, ELAPOR2, DHODH, HSFX4, SMOC1, SEPTIN10, JPH2, ASPA, PLSCR3, CA13, AJM1, LCN8, F7, BAHD1, RBM23,
RPL3L, ZNF316, GAL3ST3, SLC34A1, TAS1R3, TIMP4, SMURF2, LAPTM5, ITIH2, EVPLL, SAMHD1, GRIN2C, LRRC26, CORIN, COL4A3, HPS6, SPSB3, FABP3, TRPV6, GSTT2, ELF5, AP1M1, NME1, CEACAM21, ELOF1,
CTPS2, BPIFB2, NELFCD, PSAPL1, ARHGAP27, ZBTB32, UBE2Q2, SEPTIN8, ARL15, SMARCB1, IL11RA, DIABLO, NRXN2, TLDC2, E2F1, PRNP, EXTL2, PDIA2, ZNF653, SIGIRR, ZG16, TMEM98, GCN1, MS4A7, MS4A14,
ALOX15B, ATP1A4, C1QTNF5, LRRC14, TPTE, PPIP5K1, CIB2, TRAM1, ZNF492, ZIM2, PEG3, LMX1B, PDLIM7, AQP12B, LRRC37B, APOBEC2, TLX2, CACNB2, PRAMEF6, SLC5A1, OTULIN-DT, MEPE, RRP9, PSMD4, KRTAP12-4,
ASL, ZNF287, LCN9, MMP12, GAS2L2, MTERF2, DDX28, ATIC, CFAP92, GPR62, MOGS, TRMT61A, PNKD, BNC1, AP2A2, NUDT1, MRM2, ONECUT3, SPECC1L, RNF14, FCRLB, WDR81, PAM16, ERVMER34-1, PRTN3,
BAG1, CCDC166, HS1BP3, CRACR2B, SCGB1D1, NDUFA2, NOTCH2NLB, TMT1B, HOXD4, FOXC1, CPNE9, TCF20, SCARF1, CD8B2, FTHL17, DIRAS1, PTPMT1, BBC3, TEDC2, MOGAT2, MAPK1IP1L, ARHGAP4, ELOVL1, MMP11, TH,
CD248, SMTNL1, AMZ2, CBARP, HAGH, B3GAT3, SPTBN5, GBGT1, MAMLD1, TSNARE1, CTSF, MRPL40, TPM3, ERCC1, KDM8, P4HA2, MYO18B, MMEL1, BPIFB3, MBTD1, KCNMB4, DNAJC5, MAGI1, BRIP1, ZNF512,
ACTN3, ZDHHC24, IRF2, FAM222A, PIKFYVE, REEP6, TMEM271, TMEM143, PRR16, FAM110A, SLC6A20, B3GNT4, GM2A, LMNB2, SPAM1, TNFRSF4, UPK2, ADGRG5, PPM1K, SYNGR4, BRICD5, GPSM3, OMP, TSPAN9, MAGOHB,
THY1, AIMP2, C2CD2, OR1K1, TMEM201, GREB1L, SYCE1, MDK, MTSS1, DEFB103A, ABL1, KRT82, ANXA8L1, KRTAP10-5, RPL36A-HNRNPH2, DDX24, IFI27L1, TSPY10, RGL3, AP5B1, MOB3C, PMF1-BGLAP, PHF2, PPP1R14A, GPR137,
ARL17B, EDC4, RGMA, VPS72, FLNA, PERM1, PKD1L1, LGI4, PDPK1, GSDMB, SEPTIN3, CHURC1-FNTB, TEX13B, OLA1, CCDC157, LMAN1L, SIGLEC12, NFE2L3, CLEC18A, ARTN, RRAS, MICU3, COPRS, BRS3, BMPR1A,
POLR1A, ZNF304, CDA, SBK3, TAF7L, GJB4, SELENBP1, GAK, KRT13, EGFL7, ACTRT2, ADAM33, CTSZ, ZNF487, THRSP, NACC2, CHRNB1, TMEM204, PLEKHA6, CDK10, IPO13, EI24, SSR4, GSAP, SLC22A3,
BYSL, MED20, C1QC, TMPRSS9, ORAI2, UNC5A, PHACTR4, MCAT, PPM1N, EEF1A2, NPM2, ARMS2, KHDC1L, KCNQ3, ZNG1E, LTBP3, TBXT, KCP, CCDC159, ZNF185, GPR176, ASIC3, TF, FAM187A, SNU13,
ABCG5, GNAI2, FAM20C, AGBL5, INSRR, BIN1, IKBKG, CAMTA2, KRT17, MSMB, SRMS, CAMK1, CEBPG, SULT2B1, RPF1, ADAM19, CIMIP2C, OBSCN, SH3BP5, MMP2, PEMT, STK24, SPANXN5, MSLN, PLAUR,
PENK, RNF186, CALML6, FIBIN, MTFMT, SLC4A9, FOXRED2, MTX1, TRAPPC9, SPANXA1, SPANXD, FAAP100, ICAM2, HIPK4, IPO5, GSTT4, PANX3, DGCR2, MEA1, POLR1D, DRC3, OLFM1, ZFP1, NOP10, AGPAT3,
EMILIN2, SLC23A3, RASEF, SLURP2, DHRS13, ICAM4, AK1, RPL31, H2AB2, NKX1-2, TRAM2, CHST11, SEC14L6, CDCA8, AIRIM, FLT1, MOGAT3, GUCA1ANB-GUCA1A, STXBP6, C5AR1, CYP1A1, CLK3, LHCGR, SPANXN2, SLCO2A1,
AMOTL2, ADARB2, CCDC9B, ITGAL, TNFAIP1, IFT20, CD81, PRADC1, ENTREP3, KIF17, REXO2, KLHL25, MED31, PHF24, ASCC1, DCAF12L2, PRM3, MYNN, DPEP2NB, SEL1L3, CTHRC1, TXNDC5, TOP6BL, HBG1, RNF149,
TWF2, SYCP1, LPAR1, MYBPC2, TIPE2, DNAI2, KRT28, ICMT, GIMAP8, FBL, GTF2IRD2B, FLII, IL12A, TMCO5A, HMGB3, SERPINE1, NLRP6, TLX1, SCGB1D4, NUTM1, RBM6, SLC23A1, ADAM15, LDHD, FBXL4,
STMN4, ADAMTSL4-AS2, PIWIL3, SURF4, STAB1, BOLL, SF3A1, VSTM5, CDH22, ZNF324, CERCAM, RIPOR1, KISS1R, SYT8, LRFN4, FXYD2, SCGB2A1, LOC107987479, BCKDK, WIPI1, IL20RA, FYB2, KCTD14, ARHGAP23, WFDC1,
POLR3H, BMF, SPANXB1, RTEL1, ASGR2, GTF3C5, ARC, UGGT2, CSF1, GLYAT, CMC4, TUBGCP5, FOXS1, FAIM2, RALGPS1, TIMM21, CCZ1B, EIF2B3, HCFC1R1, SFTPA2, CARHSP1, SIRT6, ANKRD24, MAFG, SHROOM1,
DMTF1, HOXA3, MADCAM1, SLC5A4, GLT8D2, HCFC2, KDM4B, GPR20, WNT2B, ATG2B, CHTF18, MOAP1, MYBBP1A, P2RY2, ETNPPL, DHDDS, SLC2A1, SLC26A11, C1QTNF6, NDUFV1, GDPGP1, CARNS1, ATP8B4, RARG, ZP3,
NANOS3, CCDC51, TMEM238L, VPS18, EID2B, ITGB4, CRACD, PCMT1, RIMBP2, OXCT2, APOA1, PROK2, SCO2, CHCHD1, SPANXN3, SULT1A2, INSR, MFHAS1, DNAJC11, BARX1, ARHGAP6, GABARAPL2, ZNRF4, TPM1, ZHX2,
PXDN, OXCT1, TNFRSF6B, SBK1, CLINT1, XBP1, ABHD11, PAPLN, ATP6V1E1, SULT1C4, ZBTB7A, TNFSF13, CABP4, SH2D3C, BCAP31, ATP5MC3, FAM9C, BATF3, EDN1, BMS1, CFAP410, CABP7, SLC10A1, PIWIL1, KHDRBS2,
F12, TPRX2, PATL2, B2M, MIPEP, IL27, CCDC112, PPARA, AGO4, CACNG6, TSC22D4, RPL7A, MARCHF1, THBS3, GPRC5B, ENTPD3, EIF2D, WFDC5, NHLH1, RCC1, ASB10, KRT86, HLA-A, RHBDL2, SLC25A34,
GMEB1, TSPAN18, ABHD14A, CRYGN, RPS9, PRCC, PTGES2, NDUFS2, CRELD1, SSTR3, PHKG1, SLC16A8, STMN2, PARP3, FRMD4B, MT1B, TUBB, ATXN7L2, PDE7A, EMILIN3, MRPL20, BRD9, TRIP13, CA9, RTKN,
H1-10, CMTM2, KCNH2, MCRIP2, FCGR2C, LTO1, NUBP2, PRDM11, ARHGAP40, C2CD4C, DNM2, YBX2, PCYT2, ZNF282, URI1, PLIN4, GRAMD4, KIZ, MYL6, CYP2A7, WDR6, UBE2D1, UPF3B, TBX10, ENTPD8,
BCORL1, GPR152, MYLK2, VKORC1L1, PARD3B, PLCD3, EIF3B, F8A1, F8A2, GPR156, FIGNL1, TMED2, MAPRE2, AAR2, POLDIP2, VMA12, MTRES1, PROC, PRSS8, LAMA5, UNC13D, GPATCH4, CCDC137, GPR148, CYFIP1,
CRABP2, P2RX5, R3HDML, UCK1, HAP1, STOX1, FCGRT, GPR119, CYB5R1, TAGLN2, TBX4, ACTC1, SLCO3A1, RNF138, PHF21B, TRIM68, LEMD2, TNKS, OR52B6, CCL19, ACACA, TADA2A, PRKN, WNT11, APOF,
RECK, GRID2IP, KLF13, ST3GAL1, PNMA8A, DLG5, CD7, CYP4F8, PSME3IP1, HNRNPDL, IGFBP5, CYGB, ZNF761, POLE, GABRG3, DEFB124, BCL7C, TERB1, KCNB1, BSND, TGFBRAP1, LONRF2, CC2D1A, CCT7, DPEP3,
LRRC30, MAGEC1, NFKB2, GGT1, CTRB1, ZNF696, CRHR1, RGPD5, CCRL2, TNFRSF17, ANKRD12, SSH3, MYOD1, SMPDL3B, CREB1, TSPYL6, CPZ, PEX11G, GALNT15, SNX20, PLET1, NTSR2, TRIM60, CBY1, MICAL3,
MFSD12, ITGB3BP, KRTAP10-7, HOOK3, SLC25A15, REEP5, SLC8B1, CNN1, MCTS1, CSP2, SFPQ, CHMP2A, NSF, TIPIN, TSTD1, RPL22, COMTD1, MIXL1, SLC22A12, SLC16A2, GET4, BICD2, BIVM-ERCC5, BIVM, POGLUT2,
TMEM82, XPO4, ASCC3, SLC35D2, PNPLA7, CCDC8, NCALD, GLUL, OGFOD3, BCKDHA, CDNF, PAQR5, SYTL1, UQCRH, CCDC122, EMC8, RAI2, SLC35E4, SNRPD2, ACSM3, EDA, ZC3H12B, PLVAP, TJP3, CHRNG,
IHH, POC1B-GALNT4, RELA, ZNF362, ARFGAP3, DSC3, KIF26B, RALGAPA1, MAFF, ISOC2, SH3BP2, SOWAHC, SH2D6, MINDY4, SLAMF1, ACOT8, TTYH2, PNMA5, TDP1, XYLT1, HPN, CISD3, BRMS1L, LDLRAD4, CDH17,
FBF1, TRAPPC6A, CENPU, NAPB, TMEM210, NIPSNAP2, MUC6, SLC25A14, ZNF350, BPTF, TEX13C, LNX1, NDRG2, IDH3A, RAMP3, COPZ2, ANGPTL2, NPTN, SNED1, MX1, FBXL13, HSPA1L, RGS12, TNFRSF14, SCMH1,
SPDYE10, MAN2B2, WDR70, SLC22A6, ADIRF, ZNF850, UGT1A7, CNDP2, METAP1, SIMC1, TSPAN17, SLC5A3, CPSF4, REC8, DCLK1, HLA-E, RAD21L1, LGALS4, HNRNPA0, PRG2, STK39, SEC22C, GOLT1A, RNF223, C1QTNF2,
TUBB8B, PRRT1B, UBE2D3, UBE2F, PDCD2, MYH7, CRTAC1, DUSP12, GALNS, EXOSC3, CCNL2, CELSR2, GOT1L1, KRTAP9-6, PRR5-ARHGAP8, MALT1, ANP32B, PRX, SLC12A7, ARPC5L, RPL35, MIF4GD, ESPN, OR2C1, RAB40B,
RELT, TESMIN, YWHAE, SLC6A18, VAMP2, RSL24D1, SLC25A41, GARIN5B, ZNHIT2, IRS4, WDR38, ANKLE1, JPH1, PXK, SIGLEC10, KNCN, ARMCX5-GPRASP2, SUSD2, MT4, PIK3CB, C2CD2L, STRN, PAIP1, SOWAHB, ZNF329,
KISS1, C1QTNF8, SASS6, NLRP3, SHC2, PMEPA1, KCNJ12, HIF1A, MCHR1, ZSCAN5A, FBXO21, RPS13, ZNF34, MEIS3, RGS14, RMDN1, CPNE3, PLA2G4B, INPP5E, RAD23A, LY6S, HOOK2, MBOAT7, TSEN34, TOP1,
SOX21, CPSF4L, ZFAND2A, PLPP6, GRIFIN, LGALS1, CENPO, MAOA, NT5DC4, FBLN5, ACER3, MKX, GID8, STK25, ZSWIM3, DDB2, BMP8B, RHOT1, NCOA5, ZFYVE19, UBAP1, MVB12A, BST2, C2CD4D, SLC26A5,
BEND2, CACNB3, LYSMD4, CPOX, NBPF10, PSD3, KLK6, IGFL1, SNUPN, CISD2, IWS1, SRRT, FBLN2, MYO5A, LRPPRC, CFAP251, PCDHGB1, ACTN4, PIANP, ELOA, EMC6, TAX1BP3, FAHD1, NAA10, FDPS,
ARSF, SLC34A3, ACSF2, TYROBP, PGAM5, SIX5, SCML2, GRK6, POLN, HAUS3, TMSB15B, TUBB8, PITPNM2, SLC1A5, DBI, TERF2, MEF2A, MIER2, ASPHD2, MFGE8, SLC38A7, GTF2F1, CREB3L3, ASB13, METTL15,
PLEKHH1, GDNF, TMEM214, ZNF75D, ZNF449, GNAS, KPNA7, CYP26A1, SBF2, ATAD2B, RAB31, SLC25A37, WASHC2A, WASHC2C, ZNF32, CLUH, ATP1A3, LDB2, RAB7B, BACE1, TMED7-TICAM2, VSIR, MED9, PCK1, SYT17,
CEBPE, DMAC2, SLC26A6, SPATA17, SLC32A1, FUCA2, NR2E1, CEACAM16, PRODH2, CDK12, HOXB8, TNFRSF13B, PCDHA4, ZC3H11B, EZH1, FAM110C, ARHGEF7, ANKAR, BAG6, FBXO39, CAND2, CD63, POFUT2, POLR3GL, H2AC11,
CIBAR2, GRIK3, CELSR3, APPL2, SETD5, RAB4A, WIZ, TNFSF12-TNFSF13, EHD2, KDELR2, NANOS2, ANKRD16, GTPBP4, SNX5, TMEM263, PIK3AP1, PDIA3, GRM4, IFNA17, IL3, MATCAP1, TGIF1, TMSB4Y, LRRK1, FREY1,
TCL1B, MYSM1, TMEM161A, PM20D2, ING3, SNAI1, LILRA4, FBXO3, SMIM29, AHCY, FOXI3, KLRG2, SLC49A3, NNMT, LRRN4CL, CYP51A1, ZNF805, PTPRS, RSPH6A, POLGARF, CLEC4G, SH3GLB2, MT1F, CIMIP2A, CAPN8,
SSX4B, USP36, KRT74, CCSER2, LYPD8, OTOP1, RASGRP2, MMP23B, BTK, RPL36A, ACADL, PDE6G, NRN1L, DYNLT4, MMP21, CILP2, TLX3, NUFIP2, ATP4B, TTLL8, KRTAP10-10, TMCO4, PLPP1, KHK, LYNX1,
LYNX1-SLURP2, CCDC82, JRKL, MAOB, GPRASP2, MMACHC, CCT6B, PARVG, LGR5, DNAAF2, POMK, RBM11, METTL3, FBP1, NTRK1, CEP112, RNF224, KRTAP22-1, TNP1, BMP7, ZNF469, RTL5, MED4, MIA, SETD3,
GDF10, MAGEA6, SLIT3, PTP4A3, PRAMEF4, CNPY1, TRAF3, TNS2, MROH2A, ZNF829, ZNF568, REEP3, THBS1, ARPC1B, PIM3, HRCT1, HES3, ZNF557, MBD3L3, AMH, MIMS2, TESK1, KCNE1, DUX4, UGT2B7,
SPINT1, RAB19, PLPP2, ATP9A, NLRP4, TSPAN32, HPCA, DUOXA1, NLRP12, ARHGEF38, MBD3L1, FOXM1, TULP3, IGFBP3, PMS2, SLBP, TAC3, ZNF454, LRRC4B, MID1IP1, FSTL4, NCCRP1, COLEC12, MKNK1, ZNF684,
SF3B2, UVSSA, CREG1, PLA2G4E, SND1, ACP6, CPNE2, AVPI1, CHADL, SLC17A6, ZNF205, AGPAT2, CHST15, BCL9L, KRTAP6-3, GABBR2, NOCT, LRAT, SERPINB1, MUCL3, PACSIN2, SMIM39, CDYL2, DLK1, UXS1,
CAV3, CCDC188, SPATC1L, IL1RAP, SPACA7, VAMP7, AVPR2, VWA7, PLPP4, ZMYND8, ADM, CAPN2, SHMT2, SLC25A20, ECI1, OAS1, CXADR, RTL1, ADA2, AARD, NRBP2, ST13, H2BK1, RPP25L, PPP2R3B,
PATE2, EPHA8, B3GNT3, MYL3, ELL, APOH, UQCRC2, GGTLC3, FXYD7, FICD, SPTBN2, STING1, SMIM12, SEC23A, ANGEL2, ZBTB16, SGCA, HTR3D, ADAMTS4, ADPRS, FCN2, RAMP2, HDAC1, KMT2B, SELENON,
TRIM6-TRIM34, BGN, SPRYD3, DYRK1B, NABP2, EFHD1, CAPN1, MBLAC1, ANAPC10, SMIM40, MYO15B, TLN1, ALLC, ZSWIM4, GRIA2, SSH1, SEPTIN2, AAK1, NKX2-5, HES4, ITIH6, FRRS1, ACSM5, NANOGNB, CROCC2,
MEGF6, PRKAA1, TAF12, ST6GAL2, TMEM175, KRT25, IL7, CCDC42, SLC35G3, CDX2, PRSS23, CRCP, SPDYE4, DPRX, SCARB1, ITPA, PRAMEF15, PRAMEF5, ZNF70, RFC5, HHATL, RNASE8, PRSS41, ZNF723, MSN,
DIPK1B, ZNF221, TAL2, SPAG1, OR8G3, AMPH, ATL2, APOL5, MED12L, TMEM222, LRRC75B, ZNF444, IL21R, SYSRN, PID1, FAM221B, AP1B1, TPRN, AXL, RPS21, PAEP, TMEM89, EIF3C, TICRR, FBXW5,
GCDH, CD180, CLMP, PLA2G4D, COG5, URB1, CCN3, DCDC2B, RNASE10, IFT140, ZNF554, PRSS3, PPP1R3E, LINGO3, PTPN18, PRDX5, MATN2, C8B, FAM86B1, CTRC, ALDH2, LRFN3, PCP2, EPOR, SLC19A1,
P3H2, CDC7, CXCR5, FBXO30, GALT, CIMIP1, ATP2B4, MZF1, LCTL, CCNO, HYOU1, GDF3, PPP2R1B, ACSL6, CMC2, CYTH3, TNFAIP8L2-SCNM1, CLCNKA, SLC22A4, ZSCAN4, PCMTD2, PTGIS, INPPL1, OTOF, SDC3,
ERVV-2, MLEC, MIGA2, PER3, RNASE12, PEX5L, TRA2B, MTMR3, MYADML2, MED24, DFFB, PUM3, SDHA, TNFRSF10A, TONSL, ATP6V0A4, ADGRG3, DOC2A, PDGFB, NCDN, UCN, PEX14, SMIM10L1, ERICH5, PDCD2L,
KLHDC8A, KCTD16, RMND5B, STMN3, TMEM39B, SOS1, APOC1, NEURL1B, AP1M2, COL26A1, THAP12, GVQW3, NXF2, RFXAP, THPO, TLE5, OR10H5, LRPAP1, CHRDL1, IFT22, BAD, FAR1, SLC41A1, SPEM3, EVA1B,
PRR23A, TM4SF18, NCMAP, HGFAC, VDR, CDCA4, GARRE1, SDCBP2, IL22RA1, CD300C, SYT7, QDPR, TMA7, PDK2, GP1BB, CPAMD8, TNK1, XRCC6, OPLAH, HGSNAT, CD52, RHOBTB2, MTMR4, PET117, UPP1,
PARP10, RASL10A, MROH6, AOC2, S100A7A, CKB, TFF1, PRSS50, ANKRD13B, SRSF3, GAS2L1, RBM47, ACER1, KLK11, IFI30, ANXA11, MYO15A, RTN4R, RALGDS, REG4, ZNF581, ZNF580, RNF141, INF2, ACADS,
FXN, IQANK1, AMY2A, KBTBD6, INHBC, CKM, ZAP70, PLA2G7, SHARPIN, TRIP6, NPBWR2, PDZD2, GABRE, CORT, ARMC2, CD244, AMHR2, LPIN2, VPS16, GALR2, AZIN2, DLK2, TMUB2, ERGIC2, IL2RB,
CYP2S1, SYNPO, KBTBD7, ZNF680, ATP1B2, WSCD2, RAVER2, TUFT1, RNF150, ZNF592, KCTD19, LRRC36, ABCA2, FUBP3, PDK4, CIMAP1B, UQCRC1, SSR1, ULBP1, SLC2A5, CENPS-CORT, ARL10, SPATA3, TRMT2A, CRYBB1,
PTPRK, FAM162A, LARP6, NR1I3, B4GALNT4, LOC102724652, ACOT7, SEMA4A, CDK11A, APP, PSMC3, CASP3, TMEM221, BRK1, ZNF569, AKAP17A, RNASE6, ACP5, SNX9, ZYG11B, PGRMC1, MRGPRX3, RBMY1D, ZKSCAN1, PRKX,
SERPINA6, SAMD5, PNPLA2, YPEL2, DENND6A, CDKN1C, OTOP2, AZIN1, LMO1, TSNAX-DT, CHST12, RPL26L1, BLK, KDF1, RAB3IL1, RANBP1, TADA3, C1RL, IGLL5, MUC21, MAP1S, SEH1L, NADK, RPS6KA4, ZNF513,
AGK, CDC42BPA, RBM5, TIMM8A, BMAL1, MTCH1, UNC5B, MMS19, PPP2R2A, LYPD4, BIN3, MICALL1, SLC25A51, KAZALD1, DENND5A, IRX6, TBX1, GLYCTK, BICDL2, IL31, AGGF1, LMCD1, NUDT22, EEF1AKMT2, GPD1,
LIPT2-AS1, HACD2, RUSC2, CTCFL, CEP152, MYOG, CBR4, IL37, SLC5A11, SNF8, MSANTD3-TMEFF1, TGFBR3L, ITPKC, KCND3, COL1A2, TNF, ECM1, MED22, MAD2L2, RACK1, RACGAP1, SORBS3, ASB7, APOB, MRPL41,
H3C13, SRGAP1, POP7, FLT3LG, PRLHR, RPUSD1, LY6K, VTCN1, HEXD, F2RL3, HMSD, OTC, RPGR, PDCD11, NPR2, MPG, FAM174B, GPM6A, COPG2, FCHO1, TRIM4, SMARCD2, DDX42, NDUFB8, PDCD5,
MROH7, XAF1, PRTG, LRRC15, MINDY1, PRUNE1, TAPT1, TACC2, LIPE, GLT1D1, TREH, RHOQ, SLC25A35, KRT71, GSTZ1, POMT2, RETNLB, SIGMAR1, PRR15L, IL15RA, NAV1, IFT25, MAP3K14, RBM17, SAMD8,
NT5C2, TSPAN4, TMEM106A, IQCK, TRIM62, GFAP, PUF60, RTP1, RSPRY1, MUC3B, ABHD17C, RPL39, PTPRG, DNAAF3, E2F2, SORD, LKAAEAR1, MOCOS, NYNRIN, PODXL, GDPD2, CTRL, DCAF10, SPACA4, PGLYRP4,
COMT, ZBTB17, CCNE2, SYN3, PRLR, CELA3A, ECH1, OR7C2, CDKN3, GGN, PRKCA, GPR68, TMEM238, EPHX4, ENTHD1, FKBP4, EWSR1, ANGPT2, RCN3, GREB1, PLCB2, E4F1, TLR2, GAPVD1, HRNR,
CNTFR, KCNH3, SLC6A6, ZNF177, IGSF9B, TIGD7, MKRN2, TMEM184A, ZNF792, SLC27A2, PCNX1, S1PR5, VPS4A, MXD3, ARMC7, LRRC72, CHEK2, TCN2, PES1, SNRK, SLC39A1, PTDSS2, TESC, NUP42, COX6A1,
FOLR2, TARS3, MYG1, AADACL4, MCCC1, SMAP2, ASPG, CA4, ITGAV, SHISA5, HOXD13, MTERF4, ROPN1, COL23A1, GLO1, EIF4H, IRGC, CDK3, RCE1, TMEM270, UPK1A, ATG4D, KRTAP3-2, RAD50, PDZK1,
CITED1, TAPBP, TMEM92, ZNF83, ARHGDIA, ACBD4, PDCD7, FUT6, MICOS10, SLC2A10, ZFTA, CTXND1, LOXHD1, GIGYF1, TTC4, SLC27A1, WDR74, UBTD1, CX3CR1, SLC30A5, ZNF630, BCAR1, CATSPERZ, NKAIN3, WNT3,
WNT9B, AQP10, ARHGAP21, HBEGF, CMYA5, MYH6, CTNNA1, PTP4A2, GPN2, PEDS1, KCNIP2, DZIP1, BEGAIN, GUCY2C, PPP2R2C, SHOX, TTLL2, EVI5L, SAT2, HSPB6, SLC25A30, ADGRG6, SCD, ATCAY, ARHGEF28,
AMZ1, RUNDC1, SLURP1, SLC17A8, KLHL30, LUC7L3, B3GALT6, BPIFB4, TBC1D1, MPRIP, KCNK4, PURB, CLDN3, ATP7B, NBPF3, HAMP, CYP2J2, VPS39, YWHAZ, KIF26A, HCLS1, TBC1D8, CNOT11, SARDH, LHX9

Link: https://ncbi.nlm.nih.gov/gene/4781
